Organism: Rattus norvegicus
Source: Rat Genome Database disease ontology annotations
Evidence codes: ISO sequence orthology

Genes annotated directly (1):
- Pmpca (peptidase, mitochondrial processing subunit alpha): ISO from CTD; ISO from OMIM; ISO from ClinVar PMID:25741868

Disease: autosomal recessive spinocerebellar ataxia 2
An autosomal recessive cerebellar ataxia that is characterized by juvenile onset of progressive cerebellar ataxia, axonal sensorimotor peripheral neuropathy, and increased serum alpha-fetoprotein, and has material basis in homozygous or compound heterozygous mutation in the senataxin gene on chromosome 9q34.
Identifier: DOID:0080061
Synonyms: Cerebellar Hypoplasia, Nonprogressive Norman Type; Cerebelloparenchymal Disorder III; congenital cerebellar granular cell hypoplasia and mental retardation; CPD3; CPD III; PMPCA-RELATED CONDITION
Parent terms: is a autosomal recessive cerebellar ataxia; is a primary cerebellar degeneration
